Organism: Homo sapiens
Source: Harmonizome dataset HMDB Metabolites of Enzymes
Set type: metabolite
Association: protein-metabolite associations by manual literature curation
Measurement: association by literature curation

Genes (34):
LIPA, LIPC, APOB, APOA1, MOGAT3, LPL, LIPG, PNPLA4, LIPF, MGLL, P4HB, DGAT1, MTTP, APOA5, CD36, CPT2, CEL, APOC3, PNPLA3, LIPE, MOGAT2, PNLIP, DGAT2, PLB1, CETP,
CPT1B, SLC27A1, PNLIPRP2, APOA4, PNLIPRP1, MOGAT1, CPT1A, CES1, APOE

Gene list: TG(24:1(15Z)/22:2(13Z,16Z)/22:6(4Z,7Z,10Z,13Z,16Z,19Z))
Link: http://www.hmdb.ca/metabolites/HMDB52251
